# narrow forehead

Organism: Homo sapiens
Source: Harmonizome dataset HPO Gene-Disease Associations
Set type: phenotype
Association: gene-phenotype associations by mapping disease genes to disease phenotypes
Measurement: association by data aggregation

Width of the forehead or distance between the frontotemporales is more than two standard deviations below the mean (objective); or apparently narrow intertemporal region (subjective). (Human Phenotype Ontology, HP_0000341)

Genes (65):
TUBGCP6, TMEM237, CEP290, AHI1, CPLANE1, MKS1, AP4E1, AMER1, TCTN1, DHCR7, SNRPN, ZIC2, PDE6D, SLC12A6, TMEM231, B9D1, PUF60, RPGRIP1L, ARL13B, OFD1, LIG4, KCNK9, QARS, PIGN, SC5D,
TCTN3, TCF4, TMEM138, TMEM216, TMCO1, KIF7, SETBP1, GNPTAB, INPP5E, SERPINH1, ASXL1, SLC16A2, GATA4, MAP2K1, RARS2, MAP2K2, CD96, NPHP1, NDN, ZNF423, BRAF, CEP41, HRAS, RBBP8, DCHS1,
MEIS2, FAT4, MCOLN1, KRAS, MAGEL2, ATRX, TMEM67, TCTN2, ANKRD11, DYRK1A, PIGT, DOCK7, CSPP1, NBAS, CC2D2A

Link: http://compbio.charite.de/hpoweb/showterm?id=HP:0000341
